Organism: Mus musculus
Source: Enrichr library MGI Mammalian Phenotype Level 4 2024
Set type: genes associated with a phenotype
Resource: http://www.informatics.jax.org/

Genes (14):
- Nos1 (nitric oxide synthase 1, neuronal)
- CCL13
- Ncoa3 (nuclear receptor coactivator 3)
- Tbc1d4 (TBC1 domain family, member 4)
- THUMPD3-AS1
- Gstk1 (glutathione S-transferase kappa 1)
- Il11 (interleukin 11)
- Nos3 (nitric oxide synthase 3, endothelial cell)
- Adipor1 (adiponectin receptor 1)
- Prdx3 (peroxiredoxin 3)
- Nos2 (nitric oxide synthase 2, inducible)
- Mstn (myostatin)
- Igfbp3 (insulin-like growth factor binding protein 3)
- Ucp2 (uncoupling protein 2 (mitochondrial, proton carrier))

Gene list: Decreased Adiponectin Level MP:0004893
